Phenotype: larval ventral tracheal anastomosis 1
Species: Drosophila melanogaster
Database: FlyBase phenotype annotations (phenotypic class, or the anatomical structure affected)
Description: Any embryonic/larval ventral tracheal anastomosis (FBbt:00000336) that is part of some tracheal metamere 1 (FBbt:00005026) and is connected to some embryonic/larval ganglionic tracheal branch 1 (FBbt:00000327).
Identifier: FBbt:00000338
Synonyms: VA1
Parent terms: is a embryonic/larval ventral tracheal anastomosis; part of tracheal metamere 1

Genes whose perturbation gives this phenotype (1):
- comm (commissureless): comm<1> PMID:8582294
